Organism: Homo sapiens
Source: Harmonizome dataset DisGeNET Gene-Disease Associations
Set type: disease
Association: gene-disease associations curated from genetic association studies
Measurement: genetic association by data aggregation from genome-wide association and other genetic association studies

Genes (29):
- ACHE (acetylcholinesterase (Yt blood group))
- ADRB2 (adrenoceptor beta 2)
- AKT1 (AKT serine/threonine kinase 1)
- CCL21 (C-C motif chemokine ligand 21)
- CCND1 (cyclin D1)
- CD274 (CD274 molecule)
- CHRNB1 (cholinergic receptor nicotinic beta 1 subunit)
- CHRNE (cholinergic receptor nicotinic epsilon subunit)
- CXCL13 (C-X-C motif chemokine ligand 13)
- ESR1 (estrogen receptor 1)
- FOXN1 (forkhead box N1)
- FOXP3 (forkhead box P3)
- HLA-DQA1 (major histocompatibility complex, class II, DQ alpha 1)
- HLA-DRB1 (major histocompatibility complex, class II, DR beta 1)
- HLA-DRB3 (major histocompatibility complex, class II, DR beta 3)
- KISS1R (KISS1 receptor)
- KLRC4-KLRK1 (KLRC4-KLRK1 readthrough)
- KLRK1 (killer cell lectin like receptor K1)
- LTA (lymphotoxin alpha)
- MAPK3 (mitogen-activated protein kinase 3)
- MICA (MHC class I polypeptide-related sequence A)
- MICB (MHC class I polypeptide-related sequence B)
- MTOR (mechanistic target of rapamycin kinase)
- POMC (proopiomelanocortin)
- PTEN (phosphatase and tensin homolog)
- PUF60 (poly(U) binding splicing factor 60)
- RBM45 (RNA binding motif protein 45)
- TSHR (thyroid stimulating hormone receptor)
- TYMS (thymidylate synthetase)

Gene set: Thymus Hyperplasia
Enlargement of the thymus. (Human Phenotype Ontology, HP_0010516)
Link: https://www.disgenet.org/browser/0/1/0/C0040115
